Organism: Homo sapiens
Source: Harmonizome dataset GWASdb SNP-Disease Associations
Set type: disease
Association: gene-disease associations by manual GWAS curation
Measurement: genetic association by data aggregation from genome-wide association and other genetic association studies

Genes (33):
OPTN DCSTAMP PML RIN3 NUP205 PIGN SLC25A43 UBXN4 LOC339862 PRL SHISA9 ZRANB3 R3HDM1 LCT HPSE2 RAB3GAP1 DGKQ ABI3BP PRKN TLR1 CAMK1D MSH2 DARS1 RANBP17 CCDC83
MTUS2 SDK2 NFRKB CSNK2A2 ANK2 MAP3K19 PTPRD NCOA7

Gene list: hyperostosis
A bone remodeling disease that results in an abnormal growth of located_in bone. (Human Disease Ontology, DOID_205)
Link: http://jjwanglab.org/gwasdb/gwasdb2/gwasdb2/go_trait/DOID:205
